# hsa-miR-299-5p

Organism: Homo sapiens
Source: DIANA-TarBase v9

Targets supported by HITS-CLIP (223):
ADNP, ZNF236, CTNND1, ZFYVE16, ARFGEF2, TXNL1, AHDC1, GAPDH, KCNC2, ARL4A, DYNC2H1, MYSM1, CEP170, PREX1, PLS3, B3GALT2, RSBN1, HDDC2, AFF2, VLDLR, XPO1, EHBP1, UCHL5, LCOR, ZNF292,
RNF128, CCP110, TRIM2, RPRD1A, RAB32, THAP11, STAMBP, FNBP1, FAM161A, CAV1, PPP6C, THOC2, RCOR3, SGK1, CAB39, STX1A, SMC4, ANKHD1, PBRM1, RNPC3, ZEB2, HECTD1, BLTP1, ENSG00000258529, NDUFS1,
ELF2, EPB41L4A, PHYHIPL, IGFBP4, INO80D, CS, PRPF40A, TEX2, SYNE2, TAF3, DSTN, SCN2A, NCOR1, METTL3, ARFIP1, SUCO, SBNO2, BCL2L1, SREBF2, TEAD1, PAK3, ALG9, SULT4A1, MRPS33, C2CD2L,
ITGA2, RAB33B, BICRAL, ADAMTS5, UBE2H, TGFBR1, PTN, PDCD5, FIG4, CNBP, RNF145, MRPS30, TMEM9, ATP6V1A, DLGAP5, TOR1AIP1, ENC1, LRRTM2, GPR137B, CMTM8, OXSR1, GORASP2, MSH2, DIS3, CNOT1,
DLGAP1, CASK, MBD5, INSIG1, KPNB1, MECOM, ALCAM, MYT1L, PAFAH1B1, PREP, FBXW2, EPS15, BIRC6, LACTB, TMX2-CTNND1, NR2C2, FOXG1, PUM2, MAP1B, CAPZB, CSE1L, CLINT1, ITPRIPL2, PDK3, E2F7,
SCAI, DIP2B, NOTCH2, BAZ2B, CTNNB1, LIMCH1, RO60, NUP98, RAD21, SP1, B4GALT6, PHF14, SESN2, SAP30L, KBTBD6, ANKHD1-EIF4EBP3, EIF3E, MTPN, JUP, SENP6, MAT2A, USP47, KDM5B, ATIC, AFDN,
MYO6, ZBTB4, SSRP1, CLCN3, CDK5R1, HNRNPLL, MTURN, CADPS2, TBL1XR1, HADH, TPI1, YY1, PHIP, ARID2, CREBRF, ADNP2, RNF14, INA, BMPR2, CPD, EEF2, SCYL2, SYNPR, PAPOLA, CA2,
TAX1BP1, HSPA12A, PTPN4, PRICKLE2, INSIG2, FAR1, ACTR1B, ROBO1, FOXN3, PSMD1, SH3BP4, TLN1, CTNND2, MAGI1, PUF60, EIF2S3, SDC2, MAST4, USP1, STK39, KMT2C, MAPK8, BEX1, KCNA1, PTEN,
NFRKB, DPYSL3, SYNGAP1, CADM2, STX7, CLOCK, DNAJA1, MEGF10, GOLM2, RNF152, RPS19, PCNX1, C5orf24, RIMS2, ZNF326, PDGFC, MED13, BCLAF3, SHTN1, ZNF121, SYNE1, ASAP1, SNRNP200

Targets supported by HITS-CLIP, PAR-CLIP (4):
- ZMYM3 (zinc finger MYM-type containing 3)
- YTHDF3 (YTH N6-methyladenosine RNA binding protein F3)
- IPO7 (importin 7)
- PURB (purine rich element binding protein B)

Targets supported by Luciferase Reporter Assay (1):
- CDKN1A (cyclin dependent kinase inhibitor 1A)

Targets supported by PAR-CLIP (120):
AL035425.2, ANKRD17, AP3S1, APTX, BACH1, BEND3, BRD2, BUB1, CCNA2, CCNG1, CCNT1, CDC123, CENPQ, CFAP263, CHEK1, CIT, CMPK1, CNNM2, CNOT3, CSNK2A1, DCK, DCTN4, DDX5, DEF8, DPY30,
DYRK2, ECPAS, EXOSC3, FKBP9, FNDC3B, FOXC1, FOXN2, GANAB, GGNBP2, GPRC5B, GSK3B, H2BC11, H3-3B, HAUS2, HDGFL3, HOXA10, IER3IP1, IRF2BP2, ITPRID2, JMY, KDM2A, KIF5B, KLHL15, KMT2A, LBR,
LETM1, LGALSL, LINGO4, LUC7L2, MAPK6, MIER3, MIS12, MTHFD2, NAP1L1, NCAPD2, NPR3, NUP42, NUP58, PA2G4, PARD6G, PDCD4, PDHB, PDS5A, PDZD8, PEG10, PEX13, PMAIP1, PPEF1, PPM1A, PPP3R1,
PRICKLE1, PRNP, PTGR3, PTK7, RAP1A, RBM12, RBM3, RDX, RPL30, RPL35A, RPN1, RREB1, SACK1D, SAT1, SAV1, SEC63, SENP1, SERBP1, SET, SIAH2, SIMC1, SIVA1, SLX4, SRSF10, STAG2,
SYNCRIP, TAL1, TARS1, TET3, TFAP4, TMED2, TMEM161B, TNRC6C, TRIB1, TSPYL1, WDR33, WDR82, WEE1, WTAP, YRDC, ZBTB21, ZBTB25, ZIC2, ZNF107, ZNF711
